PD040068
Homo sapiens, Probes & Drugs

Targets (7):
- DRD1 (dopamine receptor D1): biochemical pActivity 8.43
- DRD5 (dopamine receptor D5): biochemical pActivity 8.43
- DRD2 (dopamine receptor D2): biochemical pActivity 8.43
- SLC6A4 (solute carrier family 6 member 4): biochemical pActivity 6.18
- DRD4 (dopamine receptor D4): biochemical pActivity 8.43
- DRD3 (dopamine receptor D3): biochemical pActivity 8.43
- SLC6A3 (solute carrier family 6 member 3): biochemical pActivity 8.28; cellular pActivity 8.74
